GO term: positive regulation of intracellular transport of viral material
Species: Homo sapiens
Database: Gene Ontology annotations
Description: Any process that activates or increases the frequency, rate or extent of intracellular transport of viral material.
Identifier: GO:1901254
Synonyms: activation of movement of virus within host cell; activation of viral egress; positive regulation of movement of virus within host cell; positive regulation of viral egress; up regulation of egress of virus within host cell; up regulation of movement of virus within host cell
Parent terms: is a regulation of intracellular transport of viral material; is a positive regulation of viral life cycle
Regulates: positively regulates intracellular transport of virus
Aspect: biological process
Evidence codes: IMP mutant phenotype

Genes annotated directly (1):
- FMR1 (fragile X messenger ribonucleoprotein 1): involved in, IMP PMID:24514761
